microRNA set: ZNF124
Species: Homo sapiens
Database: miEAA, miRTarBase mature

microRNAs (67):
hsa-miR-7706 hsa-miR-582-5p hsa-miR-3689c hsa-miR-149-3p hsa-miR-4478 hsa-miR-665 hsa-miR-7160-5p hsa-miR-3612 hsa-miR-4684-5p hsa-miR-433-5p hsa-miR-6884-5p hsa-miR-6808-5p hsa-miR-490-3p hsa-miR-3192-5p hsa-miR-30c-1-3p hsa-miR-3664-3p hsa-miR-3122 hsa-miR-6893-5p hsa-miR-6511a-5p hsa-miR-7851-3p hsa-miR-650 hsa-miR-548c-3p hsa-miR-512-5p hsa-miR-4433a-3p hsa-miR-4728-5p
hsa-miR-607 hsa-miR-6821-5p hsa-miR-335-3p hsa-miR-940 hsa-miR-3613-3p hsa-miR-6785-5p hsa-miR-6883-5p hsa-miR-24-3p hsa-miR-450a-1-3p hsa-miR-7977 hsa-miR-203b-3p hsa-miR-4649-3p hsa-miR-1910-3p hsa-miR-3929 hsa-miR-30b-3p hsa-miR-1305 hsa-miR-1273h-5p hsa-miR-6513-5p hsa-miR-4284 hsa-miR-6771-3p hsa-miR-4768-3p hsa-miR-3689a-3p hsa-miR-485-5p hsa-miR-7106-5p hsa-miR-600
hsa-miR-3675-3p hsa-miR-6788-5p hsa-miR-887-5p hsa-miR-4722-5p hsa-miR-383-3p hsa-miR-4767 hsa-miR-27b-5p hsa-miR-6779-5p hsa-miR-6799-5p hsa-miR-1827 hsa-miR-3689b-3p hsa-miR-4695-5p hsa-miR-6780a-5p hsa-miR-30c-2-3p hsa-miR-101-3p hsa-miR-3913-5p hsa-miR-510-5p
